RXF393
Homo sapiens, Harmonizome dataset Sanger Dependency Map Cancer Cell Line Proteomics

cell line derived from Kidney Carcinoma Tumour (Cell Model Passports, SIDM00086)

Link: https://cellmodelpassports.sanger.ac.uk/passports/SIDM00086
Set type: cell line
Association: gene-cell line associations by differential expression of genes across cell lines
Measurement: protein expression by mass spectrometry

Higher abundance (100):
- TTC9C (tetratricopeptide repeat domain 9C)
- GLS (glutaminase)
- ANO10 (anoctamin 10)
- TSPAN13 (tetraspanin 13)
- STAT1 (signal transducer and activator of transcription 1)
- PXDN (peroxidasin)
- PIR (pirin)
- NDUFA8 (NADH:ubiquinone oxidoreductase subunit A8)
- VASP (vasodilator stimulated phosphoprotein)
- SLC2A1 (solute carrier family 2 member 1)
- YKT6 (YKT6 vesicular SNARE protein)
- SLC35F6 (solute carrier family 35 member F6)
- ARHGAP1 (Rho GTPase activating protein 1)
- GPR82 (G protein-coupled receptor 82)
- STAG1 (STAG1 cohesin complex component)
- IL18R1 (interleukin 18 receptor 1)
- CFAP20 (cilia and flagella associated protein 20)
- PPP1R13L (protein phosphatase 1 regulatory subunit 13 like)
- LIMS1 (LIM zinc finger domain containing 1)
- MRPL16 (mitochondrial ribosomal protein L16)
- COLGALT1 (collagen beta(1-O)galactosyltransferase 1)
- RSPRY1 (ring finger and SPRY domain containing 1)
- SBF1 (SET binding factor 1)
- ISG15 (ISG15 ubiquitin like modifier)
- KMT2A (lysine methyltransferase 2A)
- PRIM1 (DNA primase subunit 1)
- TTTY16 (testis expressed transcript, Y-linked 16)
- EHD4 (EH domain containing 4)
- RNF7 (ring finger protein 7)
- SIRPA (signal regulatory protein alpha)
- CTSZ (cathepsin Z)
- RIC8A (RIC8 guanine nucleotide exchange factor A)
- TOPBP1 (DNA topoisomerase II binding protein 1)
- GLS2 (glutaminase 2)
- RSU1 (Ras suppressor protein 1)
- CYFIP1 (cytoplasmic FMR1 interacting protein 1)
- KANK2 (KN motif and ankyrin repeat domains 2)
- ACTR1A (actin related protein 1A)
- PPP4R2 (protein phosphatase 4 regulatory subunit 2)
- MED17 (mediator complex subunit 17)
- SAMHD1 (SAM and HD domain containing deoxynucleoside triphosphate triphosphohydrolase 1)
- TRRAP (transformation/transcription domain associated protein)
- CAPN1 (calpain 1)
- PARVA (parvin alpha)
- PGAM1 (phosphoglycerate mutase 1)
- RELA (RELA proto-oncogene, NF-kB subunit)
- FURIN (furin, paired basic amino acid cleaving enzyme)
- NDRG1 (N-myc downstream regulated 1)
- NEFL (neurofilament light chain)
- DYNC2H1 (dynein cytoplasmic 2 heavy chain 1)
- NSUN4 (NOP2/Sun RNA methyltransferase 4)
- RND3 (Rho family GTPase 3)
- C11orf98 (chromosome 11 open reading frame 98)
- VPS26A (VPS26 retromer complex component A)
- OAS3 (2'-5'-oligoadenylate synthetase 3)
- PFKP (phosphofructokinase, platelet)
- MAP7D3 (MAP7 domain containing 3)
- OCRL (OCRL inositol polyphosphate-5-phosphatase)
- DNM2 (dynamin 2)
- LRRK1 (leucine rich repeat kinase 1)
- OPTN (optineurin)
- ILK (integrin linked kinase)
- PDXP (pyridoxal phosphatase)
- LRP10 (LDL receptor related protein 10)
- STEAP3 (STEAP3 metalloreductase)
- PARD3 (par-3 family cell polarity regulator)
- PACS1 (phosphofurin acidic cluster sorting protein 1)
- UBA6 (ubiquitin like modifier activating enzyme 6)
- CPPED1 (calcineurin like phosphoesterase domain containing 1)
- DNAJC10 (DnaJ heat shock protein family (Hsp40) member C10)
- RHOB (ras homolog family member B)
- SCYL1 (SCY1 like pseudokinase 1)
- P4HA2 (prolyl 4-hydroxylase subunit alpha 2)
- PTER (phosphotriesterase related)
- NRGN (neurogranin)
- PEX19 (peroxisomal biogenesis factor 19)
- LUZP1 (leucine zipper protein 1)
- TRIM72 (tripartite motif containing 72)
- CD151 (CD151 molecule (Raph blood group))
- ANKZF1 (ankyrin repeat and zinc finger peptidyl tRNA hydrolase 1)
- ITK (IL2 inducible T cell kinase)
- CNN3 (calponin 3)
- FUCA2 (alpha-L-fucosidase 2)
- ZFYVE19 (zinc finger FYVE-type containing 19)
- TUBB6 (tubulin beta 6 class V)
- MASTL (microtubule associated serine/threonine kinase like)
- PRKAR1B (protein kinase cAMP-dependent type I regulatory subunit beta)
- PEX1 (peroxisomal biogenesis factor 1)
- CXADR (CXADR cell adhesion molecule)
- VKORC1 (vitamin K epoxide reductase complex subunit 1)
- INTS3 (integrator complex subunit 3)
- SDE2 (spliceosome associated SDE2)
- SERPINA10 (serpin family A member 10)
- HMOX1 (heme oxygenase 1)
- DIAPH2 (diaphanous related formin 2)
- LYN (LYN proto-oncogene, Src family tyrosine kinase)
- GRIPAP1 (GRIP1 associated protein 1)
- TPM4 (tropomyosin 4)
- COLGALT2 (collagen beta(1-O)galactosyltransferase 2)
- UGGT1 (UDP-glucose glycoprotein glucosyltransferase 1)

Lower abundance (99):
MRPL43, HMGN1, HNF1B, ASB2, LOC105371745, NDUFA5, CHTOP, UBXN7, MRPL27, DAZAP1, MRPL38, SAP18, PHC2, NFYB, CCDC73, HNRNPC, CDK5RAP3, RBM10, AVL9, CDC5L, COX5B, DHODH, NDUFB2, SNRPE, C1QBP,
MRPL12, DCAF6, MRPL34, POLR1D, PRP4K, ALYREF, NDUFS6, MRPS18A, PRPF19, NDUFS4, PNN, MRPL18, ASCC1, MRPL45, HBS1L, MRPL41, TMEM98, MTHFD2, MRPL50, LAMTOR2, PRRC2A, SPATA20, NDUFS8, NDUFS3, IK,
ZNF346, CCDC7, MRPL53, TICRR, MRPL54, SLC5A6, SON, NDUFA2, NDUFB1, HADH, MRPL48, PQBP1, ARMC1, GUSB, FERMT3, NDUFB10, TAF15, CD9, CDKN2C, PTRH2, RASA1, MLH1, MRPL55, GADD45GIP1, ENY2,
UTP6, SAPCD2, NUCLEOLIN, TARBP1, SLC25A46, AURKA, UBE2T, ACIN1, MRPL40, TERF2, FLYWCH2, MRPL14, GALNT3, TSC2, PFKFB2, INIP, POLR2D, NDUFA6, NDUFB11, SMC6, SMC5, TFAM, TACC2, SNRPF
